Organism: Pseudomonas aeruginosa PAO1
Source: Gene Ontology annotations
Aspect: biological process
Evidence codes: IBA biological aspect of ancestor; IMP mutant phenotype

Genes annotated directly (2):
- pilA (type 4 fimbrial protein PilA): involved in, IMP PMID:16849183
- typA (regulatory protein TypA): involved in, IMP PMID:23570569

Genes annotated directly: involved in, IBA (16):
- cupA1 (fimbrial subunit CupA1)
- cupB1 (fimbrial subunit CupB1)
- cupB6 (fimbrial subunit CupB6)
- cupC1 (fimbrial subunit CupC1)
- PA0169 (hypothetical protein)
- PA0290 (hypothetical protein)
- PA1107 (hypothetical protein)
- PA1851 (hypothetical protein)
- PA2870 (hypothetical protein)
- PA3177 (hypothetical protein)
- PA3343 (hypothetical protein)
- PA4332 (hypothetical protein)
- PA4843 (two-component response regulator)
- PA5284 (hypothetical protein)
- PA5487 (hypothetical protein)
- wspR (two-component response regulator)

GO term: cell adhesion involved in single-species biofilm formation
The attachment of a cell to a solid substrate, via cell adhesion molecules, during the formation of a biofilm composed of microorganisms of the same species.
Identifier: GO:0043709
Parent terms: is a cell adhesion involved in biofilm formation; part of single-species submerged biofilm formation
